PHKA1 (phosphorylase kinase regulatory subunit alpha 1)
Homo sapiens, KEA3, PhosphoSitePlus 2021 library

Content: substrates from PhosphoSitePlus

Substrates (1):
- PYGB (glycogen phosphorylase B)
